Disease: TRDN-related catecholaminergic polymorphic ventricular tachycardia
Species: Homo sapiens
Database: Orphanet rare diseases and associated genes
Identifier: ORPHA:730682
Parent terms: is a Catecholaminergic polymorphic ventricular tachycardia

Associated genes (1):
- TRDN (triadin): disease-causing germline mutation(s), PMID:22422768 PMID:20301466
